# GO0042612 mhc class i protein complex

Organism: Mus musculus
Source: miEAA, miRWalk GO mature

microRNAs (2):
- mmu-miR-122-5p
- mmu-miR-324-3p
